Compound: ASCORBIC ACID
Species: Homo sapiens
Database: Probes & Drugs

Targets (27):
- PHYH (phytanoyl-CoA 2-hydroxylase): cofactor
- SLC23A2 (solute carrier family 23 member 2): modulator
- PLOD1 (procollagen-lysine,2-oxoglutarate 5-dioxygenase 1): cofactor
- P3H2 (prolyl 3-hydroxylase 2): cofactor
- PLOD2 (procollagen-lysine,2-oxoglutarate 5-dioxygenase 2): cofactor
- SLC23A1 (solute carrier family 23 member 1): binding agent, modulator
- ADRA2B (adrenoceptor alpha 2B): cellular pActivity 9.3
- BBOX1 (gamma-butyrobetaine hydroxylase 1): cofactor
- OGFOD2 (2-oxoglutarate and iron dependent oxygenase domain containing 2): cofactor
- DBH (dopamine beta-hydroxylase): cofactor
- EGLN1 (egl-9 family hypoxia inducible factor 1): cofactor
- KDM5D (lysine demethylase 5D): cofactor
- TMLHE (trimethyllysine hydroxylase, epsilon): cofactor
- P3H3 (prolyl 3-hydroxylase 3): cofactor
- EGLN2 (egl-9 family hypoxia inducible factor 2): cofactor
- PAM (peptidylglycine alpha-amidating monooxygenase): cofactor
- ALKBH3 (alkB homolog 3, alpha-ketoglutarate dependent dioxygenase): activator
- AMY2: biochemical pActivity 4.47
- PTGS1 (prostaglandin-endoperoxide synthase 1): biochemical pActivity 6.24
- TYR (tyrosinase): biochemical pActivity 4.49
- P4HA1 (prolyl 4-hydroxylase subunit alpha 1): cofactor
- P4HTM (prolyl 4-hydroxylase, transmembrane): cofactor
- EGLN3 (egl-9 family hypoxia inducible factor 3): cofactor
- PLOD3 (procollagen-lysine,2-oxoglutarate 5-dioxygenase 3): cofactor
- P3H1 (prolyl 3-hydroxylase 1): cofactor
- OGFOD1 (2-oxoglutarate and iron dependent oxygenase domain containing 1): cofactor
- ALKBH2 (alkB homolog 2, alpha-ketoglutarate dependent dioxygenase): activator
